Organism: Drosophila melanogaster
Source: TransmiR v3, ChIP-seq

Level 1: binding at a predicted promoter (95):
dme-mir-4981, dme-mir-303, dme-mir-9370, dme-mir-982, dme-mir-4958, dme-mir-4951, dme-mir-4987, dme-mir-2b-1, dme-mir-1001, dme-mir-7, dme-mir-9375, dme-mir-2a-1, dme-mir-9374, dme-mir-375, dme-mir-9c, dme-mir-1016, dme-mir-4985, dme-mir-2497, dme-mir-1012, dme-mir-1013, dme-mir-1010, dme-mir-1015, dme-mir-4970, dme-mir-999, dme-mir-281-2,
dme-mir-991, dme-mir-4953, dme-mir-4954, dme-mir-306, dme-mir-4949, dme-mir-9380, dme-mir-2493, dme-mir-4957, dme-mir-79, dme-mir-4968, dme-mir-2500, dme-mir-10404, dme-mir-281-1, dme-mir-iab-8, dme-mir-9382, dme-mir-311, dme-mir-995, dme-mir-310, dme-mir-9b, dme-mir-4911, dme-mir-967, dme-mir-9373, dme-mir-315, dme-mir-2495, dme-mir-4914,
dme-mir-33, dme-mir-312, dme-mir-9383, dme-mir-2496, dme-mir-1007, dme-mir-9372, dme-mir-13b-2, dme-mir-988, dme-mir-4969, dme-mir-4913, dme-mir-193, dme-mir-313, dme-mir-4948, dme-mir-966, dme-mir-2535b, dme-mir-2279, dme-mir-965, dme-mir-4984, dme-mir-4942, dme-mir-4977, dme-mir-980, dme-mir-9379, dme-mir-4956, dme-mir-992, dme-mir-998,
dme-mir-308, dme-mir-3644, dme-mir-970, dme-mir-2283, dme-mir-11, dme-mir-4974, dme-mir-4980, dme-mir-4962, dme-mir-1003, dme-mir-4940, dme-mir-4971, dme-mir-2b-2, dme-mir-2498, dme-mir-4960, dme-mir-4944, dme-mir-190, dme-mir-2281, dme-mir-3641, dme-mir-2a-2, dme-mir-3643

Transcription factor: Pof (Painting of fourth)
